ZFP41
Homo sapiens, Enrichr library BioPlex 2017

Set type: proteins that physically interact with the named protein or belong to its complex
Resource: http://bioplex.hms.harvard.edu/

Genes (34):
- SAFB2 (scaffold attachment factor B2)
- PYGL (glycogen phosphorylase L)
- FBLN1 (fibulin 1)
- LIMA1 (LIM domain and actin binding 1)
- CNRIP1 (cannabinoid receptor interacting protein 1)
- RAD18 (RAD18 E3 ubiquitin protein ligase)
- NOTCH2 (notch receptor 2)
- RAI14 (retinoic acid induced 14)
- PYGB (glycogen phosphorylase B)
- LTBP4 (latent transforming growth factor beta binding protein 4)
- FBN1 (fibrillin 1)
- ARK2N (arkadia (RNF111) N-terminal like PKA signaling regulator 2N)
- ZC3H4 (zinc finger CCCH-type containing 4)
- PPP1R10 (protein phosphatase 1 regulatory subunit 10)
- MPRIP (myosin phosphatase Rho interacting protein)
- MRTO4 (MRT4 homolog, ribosome maturation factor)
- LRP4 (LDL receptor related protein 4)
- LTBP1 (latent transforming growth factor beta binding protein 1)
- AGRN (agrin)
- ARIH1 (ariadne RBR E3 ubiquitin protein ligase 1)
- SORL1 (sortilin related receptor 1)
- FBN2 (fibrillin 2)
- LRP1 (LDL receptor related protein 1)
- KBTBD7 (kelch repeat and BTB domain containing 7)
- NELL2 (neural EGFL like 2)
- GRN (granulin precursor)
- LRP2 (LDL receptor related protein 2)
- AKAP1 (A-kinase anchoring protein 1)
- LDLR (low density lipoprotein receptor)
- UBE2O (ubiquitin conjugating enzyme E2 O)
- LRP1B (LDL receptor related protein 1B)
- NOTCH3 (notch receptor 3)
- FBLN5 (fibulin 5)
- FRAS1 (Fraser extracellular matrix complex subunit 1)
